Gene list: regulation of GTPase activity (GO:0043087)
Species: Caenorhabditis elegans
Database: WormEnrichr library GO Biological Process AutoRIF
Set type: genes linked to the term through PubMed papers that mention both

Genes (145):
- ark-1 (Ack-related non-receptor tyrosine kinase)
- cdc-42 (Cell division control protein 42 homolog)
- grk-2 (G protein-coupled receptor kinase 2)
- nmy-2 (Myosin-11)
- vps-35 (Vacuolar protein sorting-associated protein 35)
- osm-9 (Ion transport domain-containing protein)
- let-60 (Ras protein let-60)
- let-23 (Receptor tyrosine-protein kinase let-23;receptor protein-tyrosine kinase)
- chw-1 (CHp/Wrch Rho-like protein homolog)
- cyk-1 (WAPL domain-containing protein)
- gap-1 (C2 domain-containing protein;GTPase Activating Protein family;Ras GTPase-activating protein gap-1)
- cdf-2 (Cation efflux protein cytoplasmic domain-containing protein)
- unc-16 (JNK-interacting protein)
- unc-40 (Netrin receptor unc-40)
- daf-16 (Forkhead box protein O)
- cyk-4 (Rac GTPase-activating protein 1)
- snx-1 (PX domain-containing protein)
- ags-3 (Activator of G protein signaling;TPR_REGION domain-containing protein;Tetratricopeptide repeat protein 28)
- goa-1 (Guanine nucleotide-binding protein G(o) subunit alpha)
- lin-35 (Retinoblastoma-like protein homolog lin-35)
- pkc-3 (Protein kinase C-like 3)
- gpr-2 (G-protein regulator 2)
- fem-2 (Protein phosphatase fem-2)
- exp-1 (Gamma-aminobutyric acid receptor exp-1)
- rhgf-2 (DH domain-containing protein)
- eat-16 (RGS domain-containing protein;Regulator of G-protein signaling 7)
- C56E6.2 (Ras-related protein Rab-21)
- rgs-9 (Regulator of G-protein signaling rgs-9)
- rei-1 (Guanine nucleotide exchange factor rei-1)
- lst-4 (PX domain-containing protein;Sorting nexin lst-4)
- unc-31 (Calcium-dependent secretion activator)
- pak-1 (Serine/threonine-protein kinase pak-1)
- gar-3 (Muscarinic acetylcholine receptor gar-3)
- sel-11 (E3 ubiquitin-protein ligase hrd-1)
- gpa-13 (Guanine nucleotide-binding protein alpha-13 subunit)
- sli-1 (E3 ubiquitin-protein ligase CBL)
- dyn-1 (Dynamin)
- vps-34 (Phosphatidylinositol 3-kinase catalytic subunit type 3)
- cbp-1 (Protein cbp-1)
- par-3 (PDZ domain-containing protein;Partitioning defective protein 3)
- unc-116 (Kinesin heavy chain)
- ina-1 (Integrin alpha ina-1)
- dop-3 (Dopamine receptor 3)
- epc-1 (Enhancer of polycomb-like protein)
- abi-1 (SH3 domain-containing protein)
- ser-7 (G-protein coupled receptors family 1 profile domain-containing protein)
- rab-5 (small monomeric GTPase)
- ric-8 (Chaperone ric-8;Synembryn;Synembryn-A)
- sqst-1 (ZZ-type domain-containing protein)
- vab-8 (Kinesin-like protein vab-8)
- odr-3 (Guanine nucleotide-binding protein alpha-17 subunit)
- unc-119 (Protein unc-119)
- ndk-1 (Nucleoside diphosphate kinase)
- sem-5 (Sex muscle abnormal protein 5)
- sur-5 (Acetoacetyl-CoA synthetase)
- rme-8 (J domain-containing protein)
- amx-2 (monoamine oxidase)
- tph-1 (Biopterin-dependent aromatic amino acid hydroxylase family profile domain-containing protein)
- gbas-1 (G-protein alpha subunit activating protein gbas-1)
- gsa-1 (Guanine nucleotide-binding protein G(s) subunit alpha)
- rga-2 (Rho GTPase-activating protein 20)
- unc-77 (Sodium leak channel NALCN)
- mlc-4 (Myosin regulatory light chain)
- mrck-1 (Serine/threonine-protein kinase mrck-1;non-specific serine/threonine protein kinase)
- let-502 (Rho-associated protein kinase let-502)
- dma-1 (LRRCT domain-containing protein)
- rin-1 (Protein kinase domain-containing protein;Protein sprint;Rab-GAP TBC domain-containing protein;SH2 domain-containing protein;TLDc domain-containing protein;VPS9 domain-containing protein)
- gpb-1 (Guanine nucleotide-binding protein subunit beta-1;WD_REPEATS_REGION domain-containing protein)
- sem-4 (Spalt-like protein sem-4)
- lov-1 (Location of vulva defective 1)
- lin-1 (ETS domain-containing protein)
- lin-18 (Inactive tyrosine-protein kinase RYK)
- dpy-22 (Mediator of RNA polymerase II transcription subunit 12)
- eor-1 (C2H2-type domain-containing protein;Zinc finger protein)
- unc-7 (Innexin;Innexin unc-7)
- gpr-1 (G-protein regulator 1)
- rheb-1 (GTP-binding protein Rheb homolog 1)
- avr-14 (Ig-like domain-containing protein;Neurotransmitter-gated ion-channel ligand-binding domain-containing protein)
- sax-1 (Serine/threonine-protein kinase sax-1)
- eor-2 (EOR-2)
- gap-2 (Ras GTPase-activating protein gap-2)
- ric-19 (Resistance to inhibitors of cholinesterase protein 19)
- unc-6 (Netrin unc-6)
- avr-15 (Ig-like domain-containing protein;Neurotransmitter-gated ion-channel transmembrane domain-containing protein)
- daf-2 (Insulin-like receptor subunit beta;Protein kinase domain-containing protein;receptor protein-tyrosine kinase)
- rgs-7 (C2 domain-containing protein;RGS domain-containing protein;Regulator of G-protein signaling rgs-7)
- tub-1 (Tubby protein homolog 1)
- F46C5.9 (WD_REPEATS_REGION domain-containing protein)
- tbc-8 (Rab GTPase-activating protein tbc-8)
- lgg-1 (Protein lgg-1)
- daf-28 (uncharacterized protein)
- lin-5 (Spindle apparatus protein lin-5)
- igdb-2 (Ig-like and fibronectin type-III domain-containing protein 2)
- unc-73 (CRAL-TRIO domain-containing protein;DH domain-containing protein;Rho guanine nucleotide exchange factor 26;Triple functional domain protein)
- cha-1 (Choline O-acetyltransferase)
- odr-10 (Serpentine receptor class r-10)
- vang-1 (Vang-like protein)
- mig-2 (Ras-related C3 botulinum toxin substrate 1;Signal recognition particle protein)
- mel-11 (cGMP-dependent protein kinase interacting domain-containing protein)
- rho-1 (Ras-like GTP-binding protein rhoA)
- abl-1 (F-actin binding domain-containing protein;Tyrosine-protein kinase;Tyrosine-protein kinase abl-1)
- rbd-1 (RRM domain-containing protein)
- egl-10 (Regulator of G-protein signaling egl-10)
- lin-45 (Raf homolog serine/threonine-protein kinase)
- lin-10 (Protein lin-10)
- unc-10 (Rab-3-interacting molecule unc-10)
- rab-10 (Ras-related protein Rab-10)
- max-2 (Serine/threonine-protein kinase max-2;non-specific serine/threonine protein kinase)
- lin-17 (Frizzled-4)
- pac-1 (GTPase-activating protein pac-1;PH domain-containing protein;Rho-GAP domain-containing protein)
- wsp-1 (CRIB domain-containing protein)
- lin-39 (Homeobox protein lin-39)
- ced-10 (Ras-related protein ced-10)
- zen-4 (Kinesin-like protein)
- rab-7 (Ras-related protein Rab-7a)
- glo-3 (Gut granule LOss)
- rab-6.2 (Ras-related protein rab-6.2)
- rbg-3 (Rab-GAP TBC domain-containing protein)
- mpk-1 (Mitogen-activated protein kinase mpk-1)
- aex-3 (MAP kinase-activating death domain protein)
- lin-25 (Protein lin-25)
- unc-43 (Calcium/calmodulin-dependent protein kinase II association-domain domain-containing protein;Calcium/calmodulin-dependent protein kinase type II)
- ced-1 (Cell death abnormality protein 1)
- egl-30 (Guanine nucleotide-binding protein subunit alpha)
- gpa-16 (Guanine nucleotide-binding protein alpha-16 subunit)
- rhi-1 (putative rho GDP-dissociation inhibitor)
- gap-3 (Ras-GAP domain-containing protein;SH2 domain-containing protein)
- sur-6 (Serine/threonine-protein phosphatase 2A regulatory subunit sur-6)
- lin-12 (lin-12/Notch intracellular domain)
- egl-8 (1-phosphatidylinositol 4,5-bisphosphate phosphodiesterase;1-phosphatidylinositol 4,5-bisphosphate phosphodiesterase beta egl-8;Phosphoinositide phospholipase C)
- ins-7 (Insulin-like peptide 7;putative insulin-like peptide beta-type 4)
- lin-31 (Protein lin-31)
- sax-3 (Protein sax-3)
- cdf-1 (Cation diffusion facilitator family protein 1;Zinc transporter 1)
- ain-1 (ALG-1 INteracting protein)
- gpa-3 (Guanine nucleotide-binding protein alpha-3 subunit)
- slt-1 (Slit homolog 1 protein)
- sur-7 (SUppressor of activated let-60 Ras)
- ajm-1 (Apical junction molecule;Apical junction molecule ajm-1)
- glr-1 (Glutamate receptor 1)
- cam-1 (Tyrosine-protein kinase receptor cam-1)
- daf-18 (Phosphatidylinositol 3,4,5-trisphosphate 3-phosphatase and dual-specificity protein phosphatase daf-18)
- bar-1 (Beta-catenin/armadillo-related protein 1)
- rac-2 (Ras-related protein rac-2)
- nca-2 (Ion transport domain-containing protein)
